Organism: Mus musculus
Source: miEAA, GO Annotations indirect mature

microRNAs (8):
- mmu-miR-17-5p
- mmu-miR-541-5p
- mmu-miR-16-5p
- mmu-miR-20a-5p
- mmu-miR-135a-5p
- mmu-miR-200b-3p
- mmu-miR-106a-5p
- mmu-miR-15a-5p

microRNA set: positive regulation of endothelin production (GO:1904472)
